Gene set: Dyskinesia, Drug-Induced
Species: Homo sapiens
Database: Harmonizome dataset CTD Gene-Disease Associations
Link: http://ctdbase.org/detail.go?type=disease&acc=MESH:D004409
Set type: disease
Association: gene-disease associations by manual literature curation
Measurement: association by literature curation

Genes (562):
GCH1, PENK, CAT, DRD2, FOSB, GAD1, DRD1, TH, GDNF, RGS9, PDYN, DRD3, RASGRF1, CCK, FOS, PRL, SLC22A2, BDNF, MAPK1, MAPK3, TNF, CASP3, EGR1, CYP3A4, BCL2,
KCNH2, CYP2D6, BAX, SLC6A3, NPY, JUN, HTR1A, IL6, CREB1, CRH, MAPK8, NR3C1, AKT1, RELA, HTR2C, JUNB, HTR2A, SLC6A4, ABCB1, VEGFA, IL1B, TAC1, PPP1R1B, SOD2, GFAP,
CYP1A2, NOS2, COMT, SOD1, POMC, ARC, INS, PTGS2, GSK3B, CNR1, HMGCS1, GNAI2, CYP2E1, CYP2C9, CYP1A1, NFKBIA, GRIA1, CYP3A5, NPPA, OPRM1, RGS2, NGF, DUSP1, CCND1, LEP,
CYP2C19, BCL2L1, CXCL8, TGFB1, CASP9, DRD4, HMOX1, NFKB1, CCL2, CTNNB1, ACHE, APP, DDIT3, MYC, MAOB, NUPR1, CAMK2A, GSTP1, GRIN2B, NOS1, OXT, NR1I2, NR4A1, PARP1, DDC,
IGF1, AVP, GAL, DBH, AGT, FSHB, FAS, SLC18A2, IFNG, SNCA, TP53, DEPP1, SREBF1, GRM5, GSTM2, EGR2, CYP1B1, NTS, ADORA2A, PRKCD, MAOA, LHB, GABRA1, IL10, SCD,
STAT3, CHRNB2, TAAR1, CASP8, ADORA1, EDN1, PPARG, CASP7, GSK3A, NFE2L2, CDK5, HOMER1, REN, GRIN1, CDKN1B, HRH1, KCNJ6, SLC22A1, GRIN2A, MTOR, SIGMAR1, HSPA5, IL2, COL1A1, HTR2B,
CALCA, TAGLN, ABCC2, GRM1, GAD2, GSR, HSP90AA1, FNDC4, SLC22A5, GRIA2, HTR7, NTRK2, MAPK9, CYP2B6, IL1A, CHRNA4, XBP1, ADRB2, ADRA2A, GSTM3, INHA, ALDH1A1, STAR, KCNJ3, CALM1,
INHBE, ABCG2, SLC2A3, CYCS, PRKACA, CAMK4, MMP9, AP1S1, HTR6, CYP2C8, OPRD1, GAPDH, PPP3CA, PLAT, ICAM1, EGFR, HTR1B, OPRK1, FGF2, RGS4, BCHE, ADCY5, UBC, TFRC, NR1I3,
ELK1, SLC1A2, CREM, IGFBP1, SLC1A1, TIMP1, ODC1, FN1, MAPK14, ADRB1, GABRG2, ADRA1A, CDK4, CHRM1, RELN, FOSL2, UCP2, HPN, HSPB1, CDKN1A, SERPINE1, ASNS, FOSL1, PER2, NR4A2,
GNAS, NOS3, BAD, ABCC3, GDPD3, IGFBP5, NR0B2, VIM, SLC6A2, TXNRD1, CEBPB, SGK1, EIF5, CHAT, CRHR1, CCND2, PRKCE, SERPINA3, GABRB2, WIPI1, GPX2, MAP2, PRKCZ, LSS, FASN,
PLCB1, MSMO1, MAP2K1, UGT2B17, MKI67, DUSP6, CARTPT, FABP1, ABCC1, MMP2, AIFM1, NUCLEOLIN, CASP12, CTSL, DLG4, GRIK2, ALAD, MPO, SLC22A3, ME1, GAP43, RET, GRK6, MYH7, WNT5A,
CES2, ABCB11, ATF3, CRYAB, PPARGC1A, ADIPOQ, NQO1, CES1, AXIN2, GCLC, CALR, UGT1A1, ATP2A2, CTSB, PRKCA, GADD45A, GLUL, NEFH, PDE4B, GBP2, LPL, GPT, TSC22D3, NEFM, SLC1A3,
ATP6V1B2, GPX1, CCL5, CHGA, STIP1, CCNB1, RPS6KB1, CYP11A1, ZFP36, GH1, ALB, ANGPTL4, CP, ARRB1, GSTA2, PRLR, GNAI1, KCNA1, AFP, ABCC4, F2, NR1D1, PPP1R15A, GPX3, SLC2A4,
GRIA3, ST13, PCNA, GABRB3, EIF4EBP1, GNRH1, ERN1, AR, HIF1A, G6PC1, JUND, LDLR, ALPP, PDE10A, F3, TRH, ADRA1B, EGR3, VLDLR, MAPT, SP1, BTG2, TNFSF11, CA2, STMN1,
PRKCB, PER1, HSPA8, AHR, ACTA2, EPO, SMAD3, AKR7A3, KLF4, VCAM1, CYP17A1, IGF1R, RAB31, ROCK2, CDC6, KNG1, CYP2A6, CTSD, APOA1, SULT1A1, GNAI3, CYP19A1, G6PD, ACACA, ITPR1,
TLR4, KIFC1, ADRA1D, GSTM1, GJA1, HMGCR, GCLM, DIO2, HINT1, ARRB2, ARHGAP45, ANGPTL6, CDH2, GOT1, FASLG, CCND3, STC2, UCP1, BIRC5, IL12B, PAEP, ADORA2B, ADRB3, CAPN2, PDIA6,
SLC16A1, ALAS1, PDIA3, CEBPA, IL4, RAF1, AVPR1A, GABRA4, ASAH1, LDHB, SQLE, PLCD4, ESR1, VIP, TJP1, VGF, S100B, ECH1, MAP1A, PFN2, CDH1, HSPA1A, GSTA1, SRC, GLUD1,
DPP4, IL12A, NR3C2, CLPX, TRIB3, PLD1, ATP5F1B, CXCL10, CASP2, HGF, CRP, SYPL1, CEBPD, FADD, TGFBR2, MEF2A, CCNE1, CHRNA3, PPP2R3C, BNIP3, CPT1A, PLA2G4A, CLDN5, CCN2, BID,
CACNA2D1, UNG, KCNA3, PTGS1, ACLY, NPY1R, RPS6KA5, CD36, CXCL1, TNFRSF11B, TPH2, SLC17A7, GPRC5C, HIGD1A, CAV2, HNF4A, CKB, SQSTM1, NT5E, ACTA1, HMGB2, ORM1, NREP, NFKBIZ, ASPM,
TGFA, JAK2, EPHX1, SCG2, SEC63, NPPB, DCXR, PRKACB, SLC7A11, CASP1, ARG2, HRAS, SLC75A1, AFMID, PVALB, ADORA3, SMTN, SST, FCGR2B, GOT2, MCL1, NAMPT, CFLAR, RRM2, CCN1,
HDC, IRS1, CSRP3, TDO2, OXTR, KCNJ5, EFNA1, PSEN1, HSPE1, HRH2, CTRL, UGCG, MGST1, INSR, BACH1, EFEMP1, SMAD7, IDI1, FMO1, COL3A1, MMP14, EDNRB, HERPUD1, ELF3, HEXA,
PPP1R1A, NTF3, BAK1, CCKBR, AKR1D1, ORM2, MME, PCP4L1, SERPINB1, GABBR1, CBS, SLC22A7, ALDOC, BMP4, BRAP, SRPX2, TNFSF10, DRD5, CTPS1, PRKN, HEBP2, CALB1, ADAM1A, PCK1, HTR3A,
SLC3A2, SLC47A1, TXNDC16, SYT5, GSTA3, ENO1, RB1, SESN2, PDGFA, S100A9, E2F1, GMFB
